Disease: thromboangiitis obliterans
Species: Homo sapiens
Database: Alliance of Genome Resources disease annotations
Description: A non-atherosclerotic, inflammatory thrombotic disease that commonly involves small and medium-sized arteries or veins in the extremities. It is characterized by occlusive THROMBOSIS and FIBROSIS in the vascular wall leading to digital and limb ISCHEMIA and ulcerations. Thromboangiitis obliterans is highly associated with tobacco smoking.
Identifier: DOID:12918
Synonyms: Buerger's disease; Buerger disease; presenile gangrene; thromboangitis obliterans
Parent terms: is a peripheral vascular disease; is a vasculitis; is a Arterial Occlusive Diseases
Evidence codes: IAGP association of genotype and phenotype; IEA electronic annotation; IEP expression pattern

Associated genes (8):
- ELN (elastin): marker, IEP PMID:8763587
- AGER (advanced glycosylation end-product specific receptor): marker via orthology, IEA based on Ager (Rno)
- HLA-DRB1 (major histocompatibility complex, class II, DR beta 1): implicated, IAGP PMID:32567246
- LINC02210-CRHR1 (LINC02210-CRHR1 readthrough): marker via orthology, IEA based on Crhr1 (Rno)
- CRHR1 (corticotropin releasing hormone receptor 1): marker via orthology, IEA based on Crhr1 (Rno)
- UCN (urocortin): implicated via orthology, IEA based on Ucn (Rno)
- VCAM1 (vascular cell adhesion molecule 1): marker via orthology, IEA based on Vcam1 (Rno) | marker, IEP PMID:12086338
- HLA-A (major histocompatibility complex, class I, A): implicated, IAGP PMID:32567246
